Organism: Homo sapiens
Source: Enrichr library Rummagene transcription factors
Set type: gene sets mined from supplementary tables of open-access papers
Resource: https://rummagene.com/

Genes (22):
- ALOXE3 (arachidonate epidermal lipoxygenase 3)
- CATIP (ciliogenesis associated TTC17 interacting protein)
- CAVIN1 (caveolae associated protein 1)
- CORO1A (coronin 1A)
- DEGS2 (delta 4-desaturase, sphingolipid 2)
- GPRC5C (G protein-coupled receptor class C group 5 member C)
- HMGCS2 (3-hydroxy-3-methylglutaryl-CoA synthase 2)
- IL10RA (interleukin 10 receptor subunit alpha)
- ITIH5 (inter-alpha-trypsin inhibitor heavy chain 5)
- LOXL2 (lysyl oxidase like 2)
- NDRG1 (N-myc downstream regulated 1)
- NOL4L (nucleolar protein 4 like)
- PAG1 (phosphoprotein membrane anchor with glycosphingolipid microdomains 1)
- PPP1R16B (protein phosphatase 1 regulatory subunit 16B)
- SCNN1A (sodium channel epithelial 1 subunit alpha)
- SLC25A1 (solute carrier family 25 member 1)
- SMTNL2 (smoothelin like 2)
- SPNS2 (SPNS lysolipid transporter 2, sphingosine-1-phosphate)
- STRC (stereocilin)
- STRCP1 (stereocilin pseudogene 1)
- TMEM45A (transmembrane protein 45A)
- TNFRSF11A (TNF receptor superfamily member 11a)

Gene set: PMC10164164-41598 2023 34435 MOESM2 ESM.xlsx-DMSO CIC KO Cp To CTL-gene Id CIC
Study: PMC10164164
